Hyphomonas neptunium ATCC 15444: curated Gene Ontology annotations
Source: UniProt-GOA
Evidence codes: EXP inferred from experiment; TAS traceable author statement

ATPase-coupled transmembrane transporter activity (molecular function, GO:0042626)
- HNE_1515 (Fe/B12 periplasmic-binding domain-containing protein): enables, TAS PMID:16980487

homoserine O-acetyltransferase activity (molecular function, GO:0004414)
- metAA (Homoserine O-acetyltransferase): enables, EXP PMID:28581482

iron ion binding (molecular function, GO:0005506)
- HNE_1515: enables, TAS PMID:16980487

iron ion transmembrane transporter activity (molecular function, GO:0005381)
- HNE_1515: enables, TAS PMID:16980487

ATP-binding cassette (ABC) transporter complex (cellular component, GO:0043190)
- HNE_1515: part of, TAS PMID:16980487

outer membrane-bounded periplasmic space (cellular component, GO:0030288)
- HNE_1515: located in, TAS PMID:16980487

iron ion transport (biological process, GO:0006826)
- HNE_1515: involved in, TAS PMID:16980487
